Cytomegalic inclusion disease
Homo sapiens, Enrichr library Rare Diseases GeneRIF Gene Lists

Set type: genes associated with a disease
Resource: https://www.ncbi.nlm.nih.gov/gene/about-generif

Genes (341):
ABCC1 ABCC4 ABL2 ACLY ACSS2 ADGRG1 AGO2 AKT1 ALOX5 ANAPC4 ANAPC5 APOBEC3A APOBEC3G APOE ARG2 ATM ATP1A1 ATP6V0A4 ATP6V0C AURKA B3GAT1 BAX BCL2 BCLAF1 BECN1
BMAL1 BRAF BTLA BTN3A2 C4B CALCOCO2 CARD11 CASP1 CCL14 CCL18 CCL2 CCL20 CCL22 CCL27 CCL3 CCL4 CCL5 CCNA2 CCNT1 CCR1 CCR10 CCR2 CCR5 CCR6 CD14
CD163 CD1D CD209 CD226 CD244 CD247 CD27 CD274 CD28 CD34 CD38 CD4 CD40LG CD5 CD70 CDC42 CDH13 CDK1 CDK2 CDK9 CDKN1A CDKN1B CDKN2A CEACAM1 CGAS
CIITA COL4A1 CPEB1 CREB1 CRP CTLA4 CTNNA3 CX3CL1 CX3CR1 CXCL12 CXCL16 CXCL8 CXCR2 CXCR3 CXCR4 CYP3A5 DAXX DCTN1 DEFB1 DIS3L2 DNAJB6 E2F1 EGFR EIF2AK1 EIF2AK2
EIF2AK3 EIF4A3 EIF4G1 ELK1 ELOB ERAP1 ERN1 ESM1 ESR1 EZH2 F5 FAS FCGR1A FCGR2A FCGR3A FCN2 FOS FOXP3 FUS FZR1 GFI1 GJA1 GJB2 GOT1 GPT
GZMB GZMM H3C1 HAVCR2 HDAC2 HDAC3 HES1 HIRA HLA-A HLA-B HLA-C HLA-DQB1 HLA-DRB1 HLA-E HLA-G HMOX1 HNRNPD HNRNPK HOXB4 HOXC4 HOXC6 HRAS HSPA5 HSPD1 HTRA2
ICAM1 ICOS IDO1 IER3 IFI16 IFITM1 IFITM2 IFITM3 IFNA1 IFNB1 IFNG IFNGR2 IFNL3 IFNL4 IGFBP2 IL10 IL10RA IL12A IL12B IL13 IL15 IL15RA IL17RA IL1A IL1B
IL1RAPL1 IL2 IL21 IL23A IL27 IL2RA IL32 IL3RA IL6 IL7 IL9 IMPDH1 IMPDH2 IRF3 ISG15 ITGAV ITGB1 ITGB3 ITGB6 JAG1 JAK3 JUN KAT5 KHSRP KIR2DL1
KIR2DL2 KIR2DL3 KIR2DL4 KIR2DL5A KIR2DS1 KIR2DS2 KIR2DS3 KIR2DS4 KIR2DS5 KIR3DL1 KIR3DL2 KIR3DL3 KIR3DS1 KLRC2 KLRD1 KLRG1 KLRK1 LGALS9 LILRB1 LOC102725023 LRP1 LTF MBL2 MBL3P MBP
MCL1 MCM2 MCM4 MICA MICB MIF MIR146A MIR155 MIR199A1 MIR200A MLXIPL MORC3 MTHFR MTOR MX2 NCAM1 NCR1 NCR3 NFE2L2 NFKB1 NGF NOD1 NOD2 NOS3 NOTCH1
NR4A2 NUCLEOLIN PABPC1 PAIP2 PAK2 PAX9 PDCD1 PDGFRA PEA15 PHB2 PHF13 PIK3CD PLAU PLAUR PML PPARG PPIA PRF1 PRKAA1 PROCR PTGS2 PTPN11 PTPN22 PTPRC PURA
QARS RAG1 RAG2 RB1 RBL1 RBL2 RHOA RHOB RHOC RIPK1 RNASET2 ROR2 RSAD2 SERPINB9 SERPINE1 SIRT1 SLC25A6 SLPI SNAPIN SNRNP70 SNX29 SNX5 SOCS1 SOX2 SP100
SREBF1 SRF STAT1 STAT3 STAT4 STING1 SUMO1 SUMO3 SUPT6H TAP1 TBX21 TGFB1 THBS1 THBS2 THY1 TIMP3 TLR2 TLR3 TLR4 TLR9 TMEM129 TNF TNFRSF10A TNFRSF10B TNFRSF11B
TNFRSF25 TNFSF13B TNKS TP53 TRB TRIM28 TSC2 UBE2V2 VCP VDR VIM WAS WDR5 XBP1 ZBP1 ZEB1
